Organism: Homo sapiens
Source: Harmonizome dataset GO Biological Process Annotations
Set type: biological process
Association: gene-biological process associations from curated gene annotations
Measurement: association by literature curation

Genes (28):
ADAR AICDA AJUBA APOBEC1 ASF1A ATAD2 ATAD2B BCDIN3D CDC45 CDK2 DND1 HMGA1 LIMD1 LIN28A MACROH2A1 MIER1 PHF2 PHF8 POU5F1 SIN3A SIRT1 TERT TET1 TGFB1 TNRC6C
TRIM71 WTIP XPO5

Set: regulation of gene silencing
Any process that modulates the rate, frequency, or extent of gene silencing, the transcriptional or post-transcriptional process carried out at the cellular level that results in long-term gene inactivation. (Gene Ontology, GO_0060968)
Link: http://amigo.geneontology.org/amigo/term/GO:0060968
